WAY-633587
Homo sapiens, Probes & Drugs

Targets (6):
- HPGD (15-hydroxyprostaglandin dehydrogenase): biochemical pActivity 4.65
- NPC1 (NPC intracellular cholesterol transporter 1): biochemical pActivity 5.45
- PHKA2 (phosphorylase kinase regulatory subunit alpha 2): biochemical pActivity 4.75
- PKM (pyruvate kinase M1/2): biochemical pActivity 4.85
- RAB9A (RAB9A, member RAS oncogene family): biochemical pActivity 5.65
- SMN1 (survival of motor neuron 1, telomeric): biochemical pActivity 4.8
